PMC4484475-oncotarget-06-11547-s001.pdf-0-EGR1 EGR1
Homo sapiens, Enrichr library Rummagene transcription factors

Study: PMC4484475
Set type: gene sets mined from supplementary tables of open-access papers
Resource: https://rummagene.com/

Genes (28):
AMBP, AMIGO2, ANGPTL4, ARRDC3, BACH1, CA9, CCN2, DHRS2, EID3, FEM1B, FOSL1, HAS2, HMGA2, HTR1B, IGFBP3, IL7R, OR14J1, RELB, REST, RND3, SERPINE2, TIPARP, TM6SF2, TNFRSF10A, TNFRSF10B,
TNFRSF10C, TNFRSF10D, XK
